GO term: protein-arginine N-methyltransferase activity
Species: Aspergillus nidulans FGSC A4
Database: Gene Ontology annotations
Description: Catalysis of the reaction: S-adenosyl-L-methionine + (protein)-arginine = S-adenosyl-L-homocysteine + (protein)-N-methyl-arginine.
Identifier: GO:0016274
Synonyms: PRMT activity
Parent terms: is a protein methyltransferase activity; is a arginine N-methyltransferase activity
Child terms with annotated genes: protein arginine N5-methyltransferase activity (1); protein-arginine omega-N monomethyltransferase activity (1); protein-arginine omega-N asymmetric methyltransferase activity (1); protein-arginine omega-N symmetric methyltransferase activity (2); histone H4R3 methyltransferase activity (3)
Aspect: molecular function
Evidence codes: IBA biological aspect of ancestor; IEA electronic annotation

Genes annotated directly (4):
- ANIA_00134 (protein arginine N-methyltransferase): enables, IEA
- ANIA_03096 (protein arginine methyltransferase RmtB): enables, IBA; IEA
- rmt2 (protein-arginine N5-methyltransferase): enables, IEA
- rmtA (protein-arginine omega-N methyltransferase HMT1): enables, IBA; IEA

Further genes annotated to more specific terms (3):
ANIA_06041, ANIA_10189, ANIA_10212
